Organism: Homo sapiens
Source: Harmonizome dataset GeneSigDB Published Gene Signatures
Set type: PubMedID
Association: gene-PubMedID associations by PubMedID of publication reporting gene signature
Measurement: association by data aggregation

Genes (53):
MIR183 MIR140 MIR137 MIR142 MIR25 MIR19A MIR204 MIR22 MIR191 MIR181C MIR154 MIR217 MIR190A MIR27B MIR30D MIR24-2 MIR105-1 MIR184 MIR192 MIR152 MIR21 MIR30A MIR188 MIR155 MIR182
MIR107 MIR10B MIR130A MIR29C MIR206 MIR96 MIR10A MIRLET7F1 MIR223 MIR212 MIR103A1 MIR134 MIR145 MIRLET7A2 MIR200A MIR17 MIR138-1 MIR24-1 MIR9-2 MIR210 MIR136 MIR23A MIR15B MIR20A MIR132
MIR197 MIR141 MIR221

Set: 15284443-Table5
Study: PMID:15284443
Link: http://genesigdb.org/genesigdb/signaturedetail.jsp?signatureId=15284443-Table5
